# congenital myasthenic syndrome 5

Organism: Rattus norvegicus
Source: Alliance of Genome Resources disease annotations
Evidence codes: IEA electronic annotation

A congenital myasthenic syndrome characterized by autosomal recessive inheritance of a defect within the synapse at the neuromuscular junction resulting in prolonged synaptic currents and action potentials that has material basis in homozygous or compound heterozygous mutation in the COLQ gene on chromosome 3p25.

Associated genes (1):
- Colq (collagen like tail subunit of asymmetric acetylcholinesterase): implicated via orthology, IEA based on COLQ (Hsa), Colq (Mmu)

Identifier: DOID:0110667
Synonyms: CMS1C; CMS5; CMS Ic; COLQ-RELATED DISORDER; congenital myasthenic syndrome, Engel type; congenital myasthenic syndrome type Ic
Parent terms: is a autosomal recessive disease; is a congenital myasthenic syndrome
